Organism: Sus scrofa
Source: Gene Ontology annotations
Aspect: biological process
Evidence codes: IBA biological aspect of ancestor; IEA electronic annotation

Genes annotated directly (2):
- FERMT2 (FERM domain containing kindlin 2): involved in, IEA
- INAVA (innate immunity activator): involved in, IBA; IEA

Genes annotated directly: involved in, IBA (4):
MTSS1, KIF14, KIF13B, AFDN

Further genes annotated to more specific terms (2):
- KIFC3 (kinesin family member C3)
- PLEKHA7 (pleckstrin homology domain containing A7)

GO term: adherens junction maintenance
The maintenance of an adherens junction. An adherens junction is a cell-cell junction composed of the epithelial cadherin-catenin complex at which the cytoplasmic face of the plasma membrane is attached to actin filaments.
Identifier: GO:0034334
Parent terms: is a adherens junction organization; is a cell-cell junction maintenance
Child terms with annotated genes: zonula adherens maintenance (2)
